microcephaly 22, primary, autosomal recessive
Homo sapiens, GenCC gene-disease validity submissions

Identifier: MONDO:0054805

Genes (1):
- NCAPD3 (non-SMC condensin II complex subunit D3): limited (unknown, Labcorp Genetics (formerly Invitae)) PMID:27737959; moderate (autosomal recessive, PanelApp Australia) PMID:27737959
